Organism: Candida dubliniensis CD36
Source: Gene Ontology annotations
Aspect: molecular function
Evidence codes: IEA electronic annotation

Genes annotated directly (1):
- CD36_45230 (uncharacterized protein): enables, IEA

GO term: mitochondrion autophagosome adaptor activity
The binding activity of a molecule that brings together a mitochondrial membrane and an autophagosome membrane during mitophagy.
Identifier: GO:0140580
Synonyms: mitophagy receptor
Parent terms: is a autophagosome-membrane adaptor activity
